# positive regulation of extracellular matrix constituent secretion (GO:0003331)

Organism: Mus musculus
Source: miEAA, GO Annotations indirect mature

microRNAs (9):
mmu-miR-1897-5p mmu-miR-378b mmu-miR-362-5p mmu-miR-129-5p mmu-miR-9-5p mmu-miR-501-5p mmu-miR-27a-3p mmu-miR-687 mmu-miR-541-5p
